heme oxygenase (decyclizing) activity
Bos taurus, Gene Ontology annotations

Catalysis of the reaction: heme b + 3 O2 + 3 reduced [NADPH-hemoprotein reductase] = biliverdin + CO + Fe2+ + H+ + 3 H2O + 3 oxidized [NADPH-hemoprotein reductase].

Identifier: GO:0004392
Synonyms: haem oxygenase (decyclizing) activity
Parent terms: is a oxidoreductase activity, acting on paired donors, with incorporation or reduction of molecular oxygen, reduced flavin or flavoprotein as one donor, and incorporation of one atom of oxygen
Aspect: molecular function
Evidence codes: IBA biological aspect of ancestor; IDA direct assay; IEA electronic annotation

Genes annotated directly (2):
- HMOX1 (heme oxygenase 1): enables, IDA PMID:6806282; IEA; IBA
- HMOX2 (heme oxygenase 2): enables, IEA
